# Las1 complex

Organism: Xenopus laevis
Source: Gene Ontology annotations
Aspect: cellular component
Evidence codes: IEA electronic annotation

A four subunit complex, that comprises all the necessary RNA processing enzymes (endonuclease, polynucleotide kinase, and exonuclease) to mediate 'cistronic rRNA transcript ITS2 (internal transcribed spacer) cleavage' (GO:0000448).

Genes annotated directly (2):
- las1l.L (LAS1-like, ribosome biogenesis factor L homeolog): part of, IEA
- las1l.S (LAS1-like, ribosome biogenesis factor S homeolog): part of, IEA

Identifier: GO:0090730
Parent terms: is a endoribonuclease complex; is a protein kinase complex; is a exoribonuclease complex; part of cytosol
